Organism: Homo sapiens
Source: Orphanet rare diseases and associated genes

Associated genes (1):
- MFF (mitochondrial fission factor): disease-causing germline mutation(s) (loss of function), PMID:26783368 PMID:22499341

Disease: MFF-related encephalopathy due to mitochondrial and peroxisomal fission defect
Identifier: ORPHA:485421
Parent terms: is a Encephalopathy due to mitochondrial and peroxisomal fission defect
